chromosome passenger complex localization to spindle midzone
Bos taurus, Gene Ontology annotations

A cellular protein complex localization that acts on a chromosome passenger complex; as a result, the complex is transported to, or maintained in, a specific location at the spindle midzone. A chromosome passenger complex is a protein complex that contains the BIR-domain-containing protein Survivin, Aurora B kinase, INCENP and Borealin, and coordinates various events based on its location to different structures during the course of mitosis. The spindle midzone is the area in the center of the spindle where the spindle microtubules from opposite poles overlap.

Identifier: GO:0035853
Synonyms: chromosomal passenger complex localization to spindle midzone; chromosome passenger complex localisation to spindle midzone; chromosome passenger complex localization to central spindle; chromosome passenger complex localization to spindle equator; CPC complex localization to spindle midzone; CPC localization to spindle midzone
Parent terms: is a protein-containing complex localization; is a protein localization to cytoskeleton
Aspect: biological process
Evidence codes: IEA electronic annotation; ISS sequence or structural similarity

Genes annotated directly (1):
- KLHL21 (kelch like family member 21): involved in, IEA; ISS
